PMC5995178-oncotarget-09-26417-s003.docx-0-MYC MYC
Homo sapiens, Enrichr library Rummagene transcription factors

Study: PMC5995178
Set type: gene sets mined from supplementary tables of open-access papers
Resource: https://rummagene.com/

Genes (24):
ATG5, PCM1, CBL, MYH11, FSTL3, NUP214, RPN1, LCP1, MYH9, CTNNB1, ETV5, LPP, PSIP1, SLC1A2, ELF4, TLX3, MLLT3, HOXD13, HLF, BCL10, TAF15, NTRK2, STAT6, CCND3
